# intrinsic apoptotic signaling pathway in response to DNA damage by p53 class mediator

Organism: Macaca mulatta
Source: Gene Ontology annotations
Aspect: biological process
Evidence codes: IBA biological aspect of ancestor; IEA electronic annotation

The series of molecular signals in which an intracellular signal is conveyed to trigger the apoptotic death of a cell. The pathway is induced by the cell cycle regulator phosphoprotein p53, or an equivalent protein, in response to the detection of DNA damage, and ends when the execution phase of apoptosis is triggered.

Genes annotated directly (4):
- TP73 (tumor protein p73): involved in, IEA; IBA
- AEN (apoptosis enhancing nuclease): involved in, IBA; IEA
- TP53 (tumor protein p53): involved in, IBA; IEA
- PHLDA3 (pleckstrin homology like domain family A member 3): involved in, IBA; IEA

Genes annotated directly: involved in, IBA (6):
A0A1D5Q6Q1 CDIP1 HIPK1 HIPK2 TMEM109 TP63

Genes annotated directly: involved in, IEA (9):
- PYCARD (PYD and CARD domain containing)
- PML (PML nuclear body scaffold)
- EP300 (E1A binding protein p300)
- DDIT4 (DNA damage inducible transcript 4)
- RPS27L (ribosomal protein S27 like)
- BAG6 (BAG cochaperone 6)
- SIRT1 (sirtuin 1)
- SNW1 (SNW domain containing 1)
- DYRK2 (dual specificity tyrosine phosphorylation regulated kinase 2)

Identifier: GO:0042771
Parent terms: is a intrinsic apoptotic signaling pathway in response to DNA damage; is a intrinsic apoptotic signaling pathway by p53 class mediator
